# hsa-miR-4701-3p

Organism: Homo sapiens
Source: DIANA-TarBase v9

Targets supported by HITS-CLIP (57):
- ADGRL3 (adhesion G protein-coupled receptor L3)
- AKAP12 (A-kinase anchoring protein 12)
- AMBRA1 (autophagy and beclin 1 regulator 1)
- ANKRD12 (ankyrin repeat domain 12)
- ARHGAP35 (Rho GTPase activating protein 35)
- ARIH1 (ariadne RBR E3 ubiquitin protein ligase 1)
- BEX3 (brain expressed X-linked 3)
- CACNA1E (calcium voltage-gated channel subunit alpha1 E)
- CAMK2G (calcium/calmodulin dependent protein kinase II gamma)
- CD2AP (CD2 associated protein)
- CELF2 (CUGBP Elav-like family member 2)
- CNEP1R1 (CTD nuclear envelope phosphatase 1 regulatory subunit 1)
- CSMD3 (CUB and Sushi multiple domains 3)
- DCLK1 (doublecortin like kinase 1)
- DUSP3 (dual specificity phosphatase 3)
- E2F3 (E2F transcription factor 3)
- EDC3 (enhancer of mRNA decapping 3)
- ENSG00000267303
- ETS1 (ETS proto-oncogene 1, transcription factor)
- FAT3 (FAT atypical cadherin 3)
- FOXK2 (forkhead box K2)
- GBE1 (1,4-alpha-glucan branching enzyme 1)
- GUCY1B1 (guanylate cyclase 1 soluble subunit beta 1)
- KARS1 (lysyl-tRNA synthetase 1)
- KIF3C (kinesin family member 3C)
- MAPK8IP3 (mitogen-activated protein kinase 8 interacting protein 3)
- MARCHF7 (membrane associated ring-CH-type finger 7)
- MED14 (mediator complex subunit 14)
- MORF4L1 (mortality factor 4 like 1)
- NAV3 (neuron navigator 3)
- NCBP1 (nuclear cap binding protein subunit 1)
- OBSL1 (obscurin like cytoskeletal adaptor 1)
- PABPC3 (poly(A) binding protein cytoplasmic 3)
- PAK3 (p21 (RAC1) activated kinase 3)
- PDS5A (PDS5 cohesin associated factor A)
- PGAP1 (post-GPI attachment to proteins inositol deacylase 1)
- PLXNA4 (plexin A4)
- PTCD3 (pentatricopeptide repeat domain 3)
- PTPRZ1 (protein tyrosine phosphatase receptor type Z1)
- RAVER1 (ribonucleoprotein, PTB binding 1)
- RNF157 (ring finger protein 157)
- RPS15 (ribosomal protein S15)
- SH2D3C (SH2 domain containing 3C)
- SOBP (sine oculis binding protein homolog)
- SRRM2 (serine/arginine repetitive matrix 2)
- TAOK1 (TAO kinase 1)
- TDP1 (tyrosyl-DNA phosphodiesterase 1)
- TMEM106C (transmembrane protein 106C)
- TNC (tenascin C)
- TRIM24 (tripartite motif containing 24)
- UNK (unk zinc finger)
- WDR18 (WD repeat domain 18)
- YWHAG (tyrosine 3-monooxygenase/tryptophan 5-monooxygenase activation protein gamma)
- ZNF132 (zinc finger protein 132)
- ZNF292 (zinc finger protein 292)
- ZNF532 (zinc finger protein 532)
- ZSWIM6 (zinc finger SWIM-type containing 6)
